Mammary epithelial cells
Homo sapiens, PanglaoDB

Organ: Mammary gland
Germ layer: Mesoderm

Canonical markers (28):
ANO1, BTN1A1, CDH1, CITED1, CLDN1, CSN1S1, CSN2, CSN3, FFAR1, IRF6, KRT14, KRT18, KRT19, KRT5, KRT7, KRT8, LIF, MMP14, NNMT, PADI2, PRLR, PYGO2, RUNX2, SERPINB5, SLC30A2,
STAT3, SULT1E1, TOX3

Other markers (15):
- ABCG2 (ATP binding cassette subfamily G member 2 (JR blood group))
- ALDH1A3 (aldehyde dehydrogenase 1 family member A3)
- BTN2A2 (butyrophilin subfamily 2 member A2)
- BTN3A1 (butyrophilin subfamily 3 member A1)
- CLDN4 (claudin 4)
- FOXP4 (forkhead box P4)
- KDM3A (lysine demethylase 3A)
- KRT17 (keratin 17)
- LSR (lipolysis stimulated lipoprotein receptor)
- NEDD9 (neural precursor cell expressed, developmentally down-regulated 9)
- PIEZO1 (piezo type mechanosensitive ion channel component 1 (Er blood group))
- PIP (prolactin induced protein)
- RARRES1 (retinoic acid receptor responder 1)
- SGMS2 (sphingomyelin synthase 2)
- WNT5B (Wnt family member 5B)
